# Ectromelia virus ERPV helicase NPH-I

Organism: Homo sapiens
Source: Enrichr library Virus-Host PPI P-HIPSTer 2020
Set type: human proteins that interact, or are predicted to interact, with a virus or viral protein
Resource: http://phipster.org/

Genes (59):
- APLP1 (amyloid beta precursor like protein 1)
- APP (amyloid beta precursor protein)
- ARRB2 (arrestin beta 2)
- BAG3 (BAG cochaperone 3)
- BRCA1 (BRCA1 DNA repair associated)
- BTAF1 (B-TFIID TATA-box binding protein associated factor 1)
- CDK2 (cyclin dependent kinase 2)
- CHD1 (chromodomain helicase DNA binding protein 1)
- CHD4 (chromodomain helicase DNA binding protein 4)
- DDX18 (DEAD-box helicase 18)
- DDX20 (DEAD-box helicase 20)
- DDX21 (DExD-box helicase 21)
- DDX23 (DEAD-box helicase 23)
- DDX27 (DEAD-box helicase 27)
- DDX28 (DEAD-box helicase 28)
- DDX3X (DEAD-box helicase 3 X-linked)
- DDX41 (DEAD-box helicase 41)
- DDX42 (DEAD-box helicase 42)
- DDX47 (DEAD-box helicase 47)
- DDX5 (DEAD-box helicase 5)
- DDX50 (DExD-box helicase 50)
- DDX59 (DEAD-box helicase 59)
- DDX6 (DEAD-box helicase 6)
- DHX9 (DExH-box helicase 9)
- EGFR (epidermal growth factor receptor)
- EIF4A1 (eukaryotic translation initiation factor 4A1)
- EIF4A2 (eukaryotic translation initiation factor 4A2)
- EIF4A3 (eukaryotic translation initiation factor 4A3)
- ELAVL1 (ELAV like RNA binding protein 1)
- EP300 (EP300 lysine acetyltransferase)
- EP400 (E1A binding protein p400)
- ERCC6 (ERCC excision repair 6, chromatin remodeling factor)
- ESR1 (estrogen receptor 1)
- FN1 (fibronectin 1)
- GRB2 (growth factor receptor bound protein 2)
- HDAC1 (histone deacetylase 1)
- HNRNPM (heterogeneous nuclear ribonucleoprotein M)
- HNRNPR (heterogeneous nuclear ribonucleoprotein R)
- HSPA8 (heat shock protein family A (Hsp70) member 8)
- INO80 (INO80 complex ATPase subunit)
- MAGOH (mago homolog, exon junction complex subunit)
- NPM1 (nucleophosmin 1)
- NUCLEOLIN (nucleolin multifunctional protein)
- NUP214 (nucleoporin 214)
- PABPC1 (poly(A) binding protein cytoplasmic 1)
- PSMD4 (proteasome 26S subunit ubiquitin receptor, non-ATPase 4)
- RAD23B (RAD23 nucleotide excision repair protein B)
- RAD54L2 (RAD54 like 2)
- SMARCA4 (SWI/SNF related BAF chromatin remodeling complex subunit ATPase 4)
- SMARCA5 (SNF2 related chromatin remodeling ATPase 5)
- STAT1 (signal transducer and activator of transcription 1)
- SUMO2 (small ubiquitin like modifier 2)
- TUBB (tubulin beta class I)
- UBC (ubiquitin C)
- UBD (ubiquitin like modifier D)
- VCP (valosin containing protein)
- YWHAG (tyrosine 3-monooxygenase/tryptophan 5-monooxygenase activation protein gamma)
- YWHAQ (tyrosine 3-monooxygenase/tryptophan 5-monooxygenase activation protein theta)
- YWHAZ (tyrosine 3-monooxygenase/tryptophan 5-monooxygenase activation protein zeta)
